Gene set: CUL5
Species: Homo sapiens
Database: Harmonizome dataset NURSA Protein-Protein Interactions
Description: cullin 5.  (NCBI Entrez Gene Database, 8065)
Link: http://www.ncbi.nlm.nih.gov/gene/8065
Set type: interacting protein
Association: protein-protein associations by co-occurrence of proteins in complexes recovered using IP-MS
Measurement: protein complex by immuno-precipitation followed by mass spectrometry

Genes (8):
- PLOD2 (procollagen-lysine,2-oxoglutarate 5-dioxygenase 2)
- CLINT1 (clathrin interactor 1)
- CAPNS1 (calpain small subunit 1)
- QARS
- ACACA (acetyl-CoA carboxylase alpha)
- PPFIBP1 (PPFIB scaffold protein 1)
- AIMP2 (aminoacyl tRNA synthetase complex interacting multifunctional protein 2)
- WNK1 (WNK lysine deficient protein kinase 1)
